# PMC10136584__F1

Organism: Homo sapiens
Source: Harmonizome dataset PFOCR Pathway Figure Associations 2024
Set type: pathway
Association: protein-pathway associations extracted from figures in published literature
Measurement: association by literature curation

WNT signaling pathways (Pathway Figure Optical Character Recognition, )

Genes (8):
NLK, LRP5, CAT, DAAM1, APC, RHOA, LRP6, CDC42

Study: PMC10136584
Link: https://pfocr.wikipathways.org/figures/PMC10136584__F1.html
